Organism: Homo sapiens
Source: ChEA3 tissue library, breast
Content: genes co-expressed with the factor in samples of this tissue

Co-expressed genes (300):
KLHDC3, U2AF2, KIFC1, NACC1, SPINDOC, ASF1B, MCM7, PRPF19, SRSF9, LMNB1, BAG6, FARSA, MCRS1, KIF22, CDCA5, MAZ, PLK1, MCM2, BANF1, RAVER1, H2AX, HMBS, GET3, KEAP1, UNG,
CENPO, FMC1-LUC7L2, DNAAF5, DHPS, SNRPC, FEN1, AAMP, RNASEH2A, CCDC85C, TP53, RTL8B, PRKCSH, MCM3, E2F1, CDK2, PPP1CA, ZBTB9, LSM14B, ALYREF, SAMD1, FKBPL, TK1, SF3B4, TIMELESS, ADRM1,
STIP1, TROAP, SAPCD2, RAD54L, FANCG, MTFP1, MRPL28, AP1S1, PFDN6, CSTF2, TARBP2, PSMC3, EXOSC5, DDX49, NHLRC1, PSRC1, TAF6, PUF60, INCENP, MRPS2, CDK4, MYBL2, CIZ1, WDR46, WDR5,
SAE1, HNRNPL, AURKB, ATIC, PPM1G, DPP3, FOXM1, ADISSP, RAB1B, DYNC2I2, UCK1, MBOAT7, PTPA, TIGD3, RBM14, RNF26, TCF19, ESPL1, RRP36, RCC1, CTU2, CHMP1A, DOLPP1, MACROD1, UFSP1,
NSD2, BYSL, MRPS34, HDAC1, HNRNPUL1, INTS5, TUBG1, SPR, PTBP1, CAMK2N2, TAF6L, ERH, NELFB, SMARCB1, GNB2, SUV39H1, CMTR1, MYG1, LIG1, ECSIT, IRAK1, ARMC6, CDCA8, CCNF, ZFPL1,
ZNF48, APH1A, CDT1, IPO4, CCT7, HMGN2, ZNF768, GLE1, ZNHIT2, TRMT61A, MTMR1, PRC1, AHSA1, ALDOA, NCAPG2, TMED1, CFL1, HNRNPAB, NELFCD, PFN1, NHP2, ZFAND3, LYSET, CBX8, TUFM,
BCL2L12, SNRPB, CORO1B, UBE2C, CENPB, RPS10, ZDHHC12, PACSIN3, ATP5MF-PTCD1, EIPR1, ZNF511, TYMS, ECHS1, THOC6, PPP2R5D, PPIL1, COX8A, DHX16, BOD1, SLC29A2, PRMT6, KIF2C, G6PD, PPP5C, USP39,
POLD1, SNRNP200, PPP4C, AKT1S1, EIF4H, HSD17B10, MRPL9, TSSK5P, HNRNPM, WRNIP1, FTSJ3, RMI2, MRPL49, CHERP, CARM1, TOMM40, RAB35, PAFAH1B3, VPS52, HACL2, SSNA1, RP11-104G3.2, TBCC, CCDC86, KRT8,
FASTKD4, GANAB, MTA2, E2F8, LMNB2, POP7, CYC1, TRIM28, CERS1, PARS2, UHRF1, MRPS18A, F8A1, PSMC4, SLC25A10, MRM1, WDR83OS, EDC3, ENOPH1, HDHD5, COPE, DHRS13, TPX2, MAGEF1, SLC25A5,
NCAPH, DCAF7, NCOA5, LRRC24, SF3B2, UBE2M, PRDX2, NOMO3, REXO4, CLIC1, HLA-DRB9, TWNK, TEDC2, NOB1, RACGAP1, PDF, UBR7, SLC4A2, XPO5, VARS1, DDX23, THAP10, DCLRE1B, FBP1, PIK3R2,
MTCH1, SSRP1, ZWINT, GPR137, AIP, HASPIN, MOAP1, KLC2, KRT18, PKMYT1, PRMT5, DDX41, POLD2, TRAP1, ZBTB42, AKT1, FOXD3, CCNB1, FZD2, IRF2BP1, HNRNPUL2-BSCL2, RAB15, KIF20A, MANEAL, H2AZ1,
KIF18B, BCKDHA, TTC9C, C11orf98, GMEB2, GPRIN1, LAGE3, PHF19, FBXL19, SLC37A4, CDH24, PABIR2, BCAT2, GNG13, DNMT1, AHCY, POC1A, ZBTB45P1, RAD23A, TMEM205, PBX2, RTL8A, PRRC2A, XRCC3, MTHFD1

Transcription factor: ZBTB12 (zinc finger and BTB domain containing 12)
